folic acid biosynthetic process
Arabidopsis thaliana, Gene Ontology annotations

The chemical reactions and pathways resulting in the formation of folic acid, pteroylglutamic acid.

Identifier: GO:0046656
Synonyms: folate biosynthesis; folate biosynthetic process; folic acid anabolism; folic acid biosynthesis; folic acid formation; folic acid synthesis
Parent terms: is a folic acid-containing compound biosynthetic process; is a water-soluble vitamin biosynthetic process; is a dicarboxylic acid biosynthetic process; is a folic acid metabolic process
Aspect: biological process
Evidence codes: IDA direct assay; IEA electronic annotation; IMP mutant phenotype; NAS non-traceable author statement

Genes annotated directly (3):
- AT3G07270 (GTP cyclohydrolase I): involved in, IDA PMID:12221287; IEA
- FOLB2 (Dihydroneopterin aldolase): involved in, IMP PMID:36587293
- emb1997 (para-aminobenzoate (PABA) synthase family protein): acts upstream of or within, NAS PMID:20851095
